Organism: Mus musculus
Source: Alliance of Genome Resources curated wild-type expression
Aspect: anatomical structure

Genes expressed here (10):
- Usp16 (ubiquitin specific peptidase 16): (TS28, immunohistochemistry) PMID:35640597
- Gdf9 (growth differentiation factor 9): (TS28, immunohistochemistry) PMID:19505950
- Smchd1 (SMC hinge domain containing 1): (TS28, immunohistochemistry) PMID:33186096
- Folr1 (folate receptor alpha): (TS28, immunohistochemistry) PMID:27122634
- Hnrnpm (heterogeneous nuclear ribonucleoprotein M): (TS28, immunohistochemistry) PMID:41680151
- Kpna1 (karyopherin subunit alpha 1): (TS28, immunohistochemistry) PMID:26399853
- Kpna6 (karyopherin subunit alpha 6): (TS28, immunohistochemistry) PMID:26399853
- Kpna2 (karyopherin subunit alpha 2): (TS28, immunohistochemistry) PMID:26399853
- Bcas2 (BCAS2 pre-mRNA processing factor): (TS28, immunohistochemistry) PMID:41680151
- Spag1 (sperm associated antigen 1): (TS28, immunohistochemistry) PMID:27053660

Further genes annotated to more specific terms (25):
Zfp69, Folr2, Rnf24, Ldhc, Ric8a, Npm3, Cpt1b, Slc39a10, Npm1, Nr6a1, Amfr, Npm2, Ddx4, Rab23, Rif1, Yap1, Ncoa2, Ralgds, Tgfbr3, Elavl2, Bbs7, Sycp2l, Sebox, Nlrp14, Lrrc17

Structure: oocyte of antral follicle
Identifier: EMAPA:38197
Parent terms: is a oocyte; part of ovary antral follicle
Child terms with annotated genes: oocyte of tertiary follicle (20); oocyte of mature follicle (9)
